Disease: Mammary Neoplasms, Animal
Species: Homo sapiens
Database: Comparative Toxicogenomics Database
Identifier: MESH:D015674

Marker or mechanism genes (147):
- ACSL1 (acyl-CoA synthetase long chain family member 1): PMID 16316942
- ACTB (actin beta): PMID 16316942
- ACTG1 (actin gamma 1): PMID 16316942
- ACTN4 (actinin alpha 4): PMID 12376462
- ADCY5 (adenylate cyclase 5): PMID 12376462
- ALCAM (activated leukocyte cell adhesion molecule): PMID 16316942
- ANXA1 (annexin A1): PMID 12376462, 16316942, 22248470
- ANXA2 (annexin A2): PMID 22248470
- ANXA4 (annexin A4): PMID 16316942
- APC (APC regulator of Wnt signaling pathway): PMID 9111214
- AQP1 (aquaporin 1 (Colton blood group)): PMID 12376462
- ATP5IF1 (ATP synthase inhibitory factor subunit 1): PMID 12376462, 16316942
- BASP1 (brain abundant membrane attached signal protein 1): PMID 12376462
- BRCA1 (BRCA1 DNA repair associated): PMID 12203372
- CAPZB (capping actin protein of muscle Z-line subunit beta): PMID 16316942
- CASK (calcium/calmodulin dependent serine protein kinase): PMID 12376462
- CCND1 (cyclin D1): PMID 12376462, 14522882, 16316942, 17173897
- CCNH (cyclin H): PMID 12606953
- CDC42 (cell division cycle 42): PMID 16316942
- CDH1 (cadherin 1): PMID 16316942
- CDK4 (cyclin dependent kinase 4): PMID 12376462, 14522882
- CDS1 (CDP-diacylglycerol synthase 1): PMID 16316942
- CNN3 (calponin 3): PMID 12376462
- COL5A1 (collagen type V alpha 1 chain): PMID 12376462
- COMT (catechol-O-methyltransferase): PMID 18424824
- CORO1A (coronin 1A): PMID 21489049
- CSN2 (casein beta): PMID 16316942, 9879772
- CSN3 (casein kappa): PMID 16316942
- DBI (diazepam binding inhibitor, acyl-CoA binding protein): PMID 12376462
- DES (desmin): PMID 12376462
- DUSP6 (dual specificity phosphatase 6): PMID 16316942
- EEF1A1 (eukaryotic translation elongation factor 1 alpha 1): PMID 12376462
- EFEMP1 (EGF-like fibulin extracellular matrix protein 1): PMID 12376462
- EGFR (epidermal growth factor receptor): PMID 8603490
- EIF5A (eukaryotic translation initiation factor 5A): PMID 16316942
- ENO1 (enolase 1): PMID 12376462
- EPCAM (epithelial cell adhesion molecule): PMID 16316942
- EPHX1 (epoxide hydrolase 1): PMID 12376462
- ERBB2 (erb-b2 receptor tyrosine kinase 2): PMID 38892447, 8603490
- ESR1 (estrogen receptor 1): PMID 15637090, 17173897, 34606849
- ESR2 (estrogen receptor 2): PMID 15637090
- EZR (ezrin): PMID 12376462
- FABP4 (fatty acid binding protein 4): PMID 16316942
- FN1 (fibronectin 1): PMID 12376462
- FURIN (furin, paired basic amino acid cleaving enzyme): PMID 12376462, 16316942
- G0S2 (G0/G1 switch 2): PMID 16316942
- GATA3 (GATA binding protein 3): PMID 16316942
- GATM (glycine amidinotransferase): PMID 16316942
- GDA (guanine deaminase): PMID 12376462
- GGT1 (gamma-glutamyltransferase 1): PMID 12376462
- GLYCAM1 (glycosylation dependent cell adhesion molecule 1 (pseudogene)): PMID 16316942
- GNAI2 (G protein subunit alpha i2): PMID 16316942
- GSS (glutathione synthetase): PMID 12376462
- H3-3B (H3.3 histone B): PMID 16316942
- HBA1 (hemoglobin subunit alpha 1): PMID 12376462
- HNRNPA1 (heterogeneous nuclear ribonucleoprotein A1): PMID 16316942
- HRAS (HRas proto-oncogene, GTPase): PMID 8185828
- ID3 (inhibitor of DNA binding 3): PMID 12376462
- ID4 (inhibitor of DNA binding 4): PMID 14633621
- IL6ST (interleukin 6 cytokine family signal transducer): PMID 12606953
- INS1: PMID 21558470
- INSIG1 (insulin induced gene 1): PMID 12376462
- KITLG (KIT ligand): PMID 16316942
- KNG1 (kininogen 1): PMID 22248470
- KRT5 (keratin 5): PMID 12376462
- KRT71 (keratin 71): PMID 16316942
- LGALS7 (galectin 7): PMID 16316942
- LIN7A (lin-7 cell polarity scaffold A): PMID 12376462
- LPL (lipoprotein lipase): PMID 12376462
- LSR (lipolysis stimulated lipoprotein receptor): PMID 12376462, 16316942
- MDH2 (malate dehydrogenase 2): PMID 12376462
- MGP (matrix Gla protein): PMID 12376462, 16316942
- MIF (macrophage migration inhibitory factor): PMID 12376462
- MIR100 (microRNA 100): PMID 24447120
- MIR10A (microRNA 10a): PMID 24447120
- MIR10B (microRNA 10b): PMID 24447120
- MIR145 (microRNA 145): PMID 24447120
- MIR199A2 (microRNA 199a-2): PMID 24447120
- MIR205 (microRNA 205): PMID 24447120
- MPZL1 (myelin protein zero like 1): PMID 16316942
- MRC2 (mannose receptor C-type 2): PMID 16316942
- MT-CO1 (mitochondrially encoded cytochrome c oxidase I): PMID 12376462
- NDN (necdin, MAGE family member): PMID 21489049
- NSMF (NMDA receptor synaptonuclear signaling and neuronal migration factor): PMID 12376462
- PADI4 (peptidyl arginine deiminase 4): PMID 12376462
- PDGFA (platelet derived growth factor subunit A): PMID 12376462, 16316942
- PEBP1 (phosphatidylethanolamine binding protein 1): PMID 12376462
- PGAM1 (phosphoglycerate mutase 1): PMID 16316942
- PGR (progesterone receptor): PMID 15637090
- PHB1 (prohibitin 1): PMID 12376462
- PIK3R1 (phosphoinositide-3-kinase regulatory subunit 1): PMID 12606953
- PKM (pyruvate kinase M1/2): PMID 16316942
- PLK2 (polo like kinase 2): PMID 12376462
- PPARA (peroxisome proliferator activated receptor alpha): PMID 11137312
- PRDX2 (peroxiredoxin 2): PMID 16316942
- PRL (prolactin): PMID 16316942, 6280079
- PRLR (prolactin receptor): PMID 16316942, 17173897
- PSMA4 (proteasome 20S subunit alpha 4): PMID 16316942
- PSME1 (proteasome activator subunit 1): PMID 16316942
- PTBP1 (polypyrimidine tract binding protein 1): PMID 12376462
- PTGER1 (prostaglandin E receptor 1): PMID 11751431
- PTN (pleiotrophin): PMID 16316942
- RAN (RAN, member RAS oncogene family): PMID 12376462, 16316942
- RASA1 (RAS p21 protein activator 1): PMID 12606953
- RASGRF2 (Ras protein specific guanine nucleotide releasing factor 2): PMID 12606953
- RASSF1 (Ras association domain family member 1): PMID 20008439
- RB1 (RB transcriptional corepressor 1): PMID 14522882
- RBP1 (retinol binding protein 1): PMID 12376462
- RBP4 (retinol binding protein 4): PMID 16316942
- RCN1 (reticulocalbin 1): PMID 16316942
- RPL3 (ribosomal protein L3): PMID 16316942
- RPL6 (ribosomal protein L6): PMID 12376462
- RPS14 (ribosomal protein S14): PMID 16316942
- S100A6 (S100 calcium binding protein A6): PMID 16316942
- S100A8 (S100 calcium binding protein A8): PMID 22248470
- S1PR1 (sphingosine-1-phosphate receptor 1): PMID 12376462
- SCARB1 (scavenger receptor class B member 1): PMID 12376462
- SCD (stearoyl-CoA desaturase): PMID 12376462, 16316942
- SELENOP (selenoprotein P): PMID 12376462, 16316942
- SGK1 (serum/glucocorticoid regulated kinase 1): PMID 16316942
- SLC12A2 (solute carrier family 12 member 2): PMID 12376462
- SLC25A10 (solute carrier family 25 member 10): PMID 12376462
- SNCG (synuclein gamma): PMID 16316942
- SNRPD3 (small nuclear ribonucleoprotein D3 polypeptide): PMID 16316942
- SOX9 (SRY-box transcription factor 9): PMID 16316942
- SPINT2 (serine peptidase inhibitor, Kunitz type 2): PMID 16316942
- SRSF2 (serine and arginine rich splicing factor 2): PMID 16316942
- STAT3 (signal transducer and activator of transcription 3): PMID 16316942
- STAT5A (signal transducer and activator of transcription 5A): PMID 12376462, 15609129, 16316942, 17173897, 20235097
- STMN1 (stathmin 1): PMID 12376462
- TF (transferrin): PMID 16316942, 9879772
- TGFA (transforming growth factor alpha): PMID 8603490
- THRSP (thyroid hormone responsive): PMID 16316942
- TKT (transketolase): PMID 12376462
- TLE4 (TLE family member 4, transcriptional corepressor): PMID 12376462
- TMEM37 (transmembrane protein 37): PMID 21489049
- TP53I3 (tumor protein p53 inducible protein 3): PMID 21489049
- TPM3 (tropomyosin 3): PMID 12376462, 16316942
- TRPS1 (transcriptional repressor GATA binding 1): PMID 16316942
- TSC22D1 (TSC22 domain family member 1): PMID 16316942
- TUBB2B (tubulin beta 2B class IIb): PMID 12376462
- UBE2I (ubiquitin conjugating enzyme E2 I): PMID 16316942
- UCP2 (uncoupling protein 2): PMID 16316942
- VAMP8 (vesicle associated membrane protein 8): PMID 16316942
- WAP: PMID 16316942
- XDH (xanthine dehydrogenase): PMID 12376462
- YWHAZ (tyrosine 3-monooxygenase/tryptophan 5-monooxygenase activation protein zeta): PMID 12376462
